Organism: Escherichia coli K-12
Source: Gene Ontology annotations
Aspect: molecular function
Evidence codes: IEA electronic annotation

Genes annotated directly (1):
- mhpB (3-carboxyethylcatechol 2,3-dioxygenase): enables, IEA

Further genes annotated to more specific terms (2):
- ygiD (4,5-DOPA dioxygenase extradiol)
- yhhW (quercetin 2,3-dioxygenase)

GO term: oxidoreductase activity, acting on single donors with incorporation of molecular oxygen, incorporation of two atoms of oxygen
Catalysis of an oxidation-reduction (redox) reaction in which hydrogen or electrons are transferred from one donor, and two oxygen atoms is incorporated into a donor.
Identifier: GO:0016702
Parent terms: is a oxidoreductase activity, acting on single donors with incorporation of molecular oxygen; is a dioxygenase activity
Child terms with annotated genes: quercetin 2,3-dioxygenase activity (1); 3-carboxyethylcatechol 2,3-dioxygenase activity (1); stizolobate synthase activity (1)
